# Manic Disorder

Organism: Homo sapiens
Source: Enrichr library DisGeNET
Set type: genes associated with a disease
Resource: https://www.disgenet.org

Genes (47):
- SERPINA1 (serpin family A member 1)
- POMC (proopiomelanocortin)
- CACNA1C (calcium voltage-gated channel subunit alpha1 C)
- TACR1 (tachykinin receptor 1)
- GSK3A (glycogen synthase kinase 3 alpha)
- GAD1 (glutamate decarboxylase 1)
- TSHB (thyroid stimulating hormone subunit beta)
- INS (insulin)
- GSK3B (glycogen synthase kinase 3 beta)
- NTRK2 (neurotrophic receptor tyrosine kinase 2)
- S100B (S100 calcium binding protein B)
- TRPC3 (transient receptor potential cation channel subfamily C member 3)
- NTNG1 (netrin G1)
- ATP1A3 (ATPase Na+/K+ transporting subunit alpha 3)
- TRPM2 (transient receptor potential cation channel subfamily M member 2)
- SNAP25 (synaptosome associated protein 25)
- RELN (reelin)
- GRK3 (G protein-coupled receptor kinase 3)
- HTR2A (5-hydroxytryptamine receptor 2A)
- NTNG2 (netrin G2)
- CLOCK (clock circadian regulator)
- SP4 (Sp4 transcription factor)
- BDNF (brain derived neurotrophic factor)
- CACNA1D (calcium voltage-gated channel subunit alpha1 D)
- TENM4 (teneurin transmembrane protein 4)
- SLC6A4 (solute carrier family 6 member 4)
- PVALB (parvalbumin)
- NDUFV2 (NADH:ubiquinone oxidoreductase core subunit V2)
- ACE (angiotensin I converting enzyme)
- NTRK1 (neurotrophic receptor tyrosine kinase 1)
- DRD1 (dopamine receptor D1)
- AKR1C4 (aldo-keto reductase family 1 member C4)
- GRIK2 (glutamate ionotropic receptor kainate type subunit 2)
- BHLHE40 (basic helix-loop-helix family member e40)
- ME2 (malic enzyme 2)
- DRD5 (dopamine receptor D5)
- SLC5A3 (solute carrier family 5 member 3)
- PDE4B (phosphodiesterase 4B)
- GAD2 (glutamate decarboxylase 2)
- NR3C1 (nuclear receptor subfamily 3 group C member 1)
- CPLX1 (complexin 1)
- DIXDC1 (DIX domain containing 1)
- COMT (catechol-O-methyltransferase)
- CPLX2 (complexin 2)
- MTHFR (methylenetetrahydrofolate reductase)
- TAC1 (tachykinin precursor 1)
- ANK3 (ankyrin 3)
